Demyelinating Diseases
Homo sapiens, miEAA, MNDR precursor

microRNAs (12):
hsa-mir-1972-1, hsa-mir-1184-1, hsa-mir-371a, hsa-mir-664a, hsa-mir-203a, hsa-mir-124-3, hsa-mir-663a, hsa-mir-486-1, hsa-mir-451a, hsa-mir-509-1, hsa-mir-124-2, hsa-mir-151a
